Organism: Caenorhabditis elegans
Source: Gene Ontology annotations
Aspect: molecular function
Evidence codes: IEA electronic annotation

Genes annotated directly (2):
- algn-2 (Alpha-1,3/1,6-mannosyltransferase ALG2): enables, IEA
- bus-8B (Alpha-1,3/1,6-mannosyltransferase ALG2): enables, IEA

GO term: GDP-Man:Man(1)GlcNAc(2)-PP-Dol alpha-1,3-mannosyltransferase activity
Catalysis of the reaction: a beta-D-Man-(1->4)-beta-D-GlcNAc-(1->4)-alpha-D-GlcNAc-diphospho-di-trans,poly-cis-dolichol + GDP-alpha-D-mannose = an alpha-D-Man-(1->3)-beta-D-Man-(1->4)-beta-D-GlcNAc-(1->4)-alpha-D-GlcNAc-diphospho-di-trans,poly-cis-dolichol + GDP + H+.
Identifier: GO:0004378
Synonyms: GDP-D-mannose:D-Man-beta-(1->4)-D-GlcNAc-beta-(1->4)-D-GlcNAc-diphosphodolichol 3-alpha-mannosyltransferase activity
Parent terms: is a alpha-1,3-mannosyltransferase activity; is a GlcNAc(2)-PP-Dol mannosyltransferase activity
